Genetic alterations of lung cancer
Rattus norvegicus, Wikipathways, Enrichment Map gene sets

Identifier: WP1968

Genes (24):
- Dmp1 (dentin matrix acidic phosphoprotein 1)
- Raf1 (Raf-1 proto-oncogene, serine/threonine kinase)
- Ccne1 (cyclin E1)
- Tgfb2 (transforming growth factor, beta 2)
- Map2k1 (mitogen activated protein kinase kinase 1)
- Akt1 (AKT serine/threonine kinase 1)
- Egfr (epidermal growth factor receptor)
- Mdm2 (MDM2 proto-oncogene)
- E2f1 (E2F transcription factor 1)
- Erbb2 (erb-b2 receptor tyrosine kinase 2)
- Pik3cd (phosphatidylinositol-4,5-bisphosphate 3-kinase, catalytic subunit delta)
- Tp53 (tumor protein p53)
- Necab3 (N-terminal EF-hand calcium binding protein 3)
- Smad2 (SMAD family member 2)
- Rb1 (RB transcriptional corepressor 1)
- Mapk1 (mitogen activated protein kinase 1)
- Bmyc (brain expressed myelocytomatosis oncogene)
- Smad4 (SMAD family member 4)
- Cdkn1a (cyclin-dependent kinase inhibitor 1A)
- Pik3ca (phosphatidylinositol-4,5-bisphosphate 3-kinase, catalytic subunit alpha)
- Tgfb1 (transforming growth factor, beta 1)
- Crebbp (CREB binding lysine acetyltransferase)
- Rasl11b (RAS-like family 11 member B)
- Ccnd1 (cyclin D1)
